microRNA set: aspartate:glutamate, proton antiporter activity (GO:0000515)
Species: Mus musculus
Database: miEAA, GO Annotations indirect mature

microRNAs (12):
mmu-miR-24-3p, mmu-miR-466d-5p, mmu-miR-466f, mmu-miR-466h-5p, mmu-miR-466i-5p, mmu-miR-466j, mmu-miR-466k, mmu-miR-466l-5p, mmu-miR-466m-5p, mmu-miR-466n-5p, mmu-miR-669m-5p, mmu-miR-696
